Organism: Homo sapiens
Source: MSigDB 2026.2.Hs, GO molecular function

Members (53):
- ABHD14B (abhydrolase domain containing 14B)
- ATAT1 (alpha tubulin acetyltransferase 1)
- ATF2 (activating transcription factor 2)
- BLOC1S1 (biogenesis of lysosomal organelles complex 1 subunit 1)
- BRD1 (bromodomain containing 1)
- BRPF1 (bromodomain and PHD finger containing 1)
- BRPF3 (bromodomain and PHD finger containing 3)
- CDY1 (chromodomain Y-linked 1)
- CDY1B (chromodomain Y-linked 1B)
- CDY2A (chromodomain Y-linked 2A)
- CDY2B (chromodomain Y-linked 2B)
- CLOCK (clock circadian regulator)
- CREBBP (CREB binding lysine acetyltransferase)
- EP300 (EP300 lysine acetyltransferase)
- ESCO1 (establishment of sister chromatid cohesion N-acetyltransferase 1)
- ESCO2 (establishment of sister chromatid cohesion N-acetyltransferase 2)
- GTF2B (general transcription factor IIB)
- GTF3C4 (general transcription factor IIIC subunit 4)
- HAT1 (histone acetyltransferase 1)
- ING3 (inhibitor of growth family member 3)
- ING4 (inhibitor of growth family member 4)
- JADE1 (jade family PHD finger 1)
- JADE2 (jade family PHD finger 2)
- KAT14 (lysine acetyltransferase 14)
- KAT2A (lysine acetyltransferase 2A)
- KAT2B (lysine acetyltransferase 2B)
- KAT5 (lysine acetyltransferase 5)
- KAT6A (lysine acetyltransferase 6A)
- KAT6B (lysine acetyltransferase 6B)
- KAT7 (lysine acetyltransferase 7)
- KAT8 (lysine acetyltransferase 8)
- MCM3AP (minichromosome maintenance complex component 3 associated protein)
- MEAF6 (MYST/Esa1 associated factor 6)
- NAA10 (N-alpha-acetyltransferase 10, NatA catalytic subunit)
- NAA11 (N-alpha-acetyltransferase 11, NatA catalytic subunit)
- NAA20 (N-alpha-acetyltransferase 20, NatB catalytic subunit)
- NAA30 (N-alpha-acetyltransferase 30, NatC catalytic subunit)
- NAA40 (N-alpha-acetyltransferase 40, NatD catalytic subunit)
- NAA50 (N-alpha-acetyltransferase 50, NatE catalytic subunit)
- NAA60 (N-alpha-acetyltransferase 60, NatF catalytic subunit)
- NAA80 (N-alpha-acetyltransferase 80, NatH catalytic subunit)
- NAT8 (N-acetyltransferase 8 (putative))
- NAT8B (N-acetyltransferase 8B (putative, gene/pseudogene))
- NAT9 (N-acetyltransferase 9)
- NCOA1 (nuclear receptor coactivator 1)
- NCOA3 (nuclear receptor coactivator 3)
- PHF10 (PHD finger protein 10)
- TADA2A (transcriptional adaptor 2A)
- TAF1 (TATA-box binding protein associated factor 1)
- TAF10 (TATA-box binding protein associated factor 10)
- TAF1L (TATA-box binding protein associated factor 1 like)
- TAF9 (TATA-box binding protein associated factor 9)
- USP22 (ubiquitin specific peptidase 22)

Gene set: GOMF_PROTEIN_N_ACYLTRANSFERASE_ACTIVITY
protein N-acyltransferase activity
Exact source: GO:0140186
